GO term: positive regulation of interferon-beta production
Species: Gallus gallus
Database: Gene Ontology annotations
Description: Any process that activates or increases the frequency, rate, or extent of interferon-beta production.
Identifier: GO:0032728
Synonyms: positive regulation of IFN-beta production; up regulation of interferon-beta production; up-regulation of interferon-beta production; upregulation of interferon-beta production
Parent terms: is a positive regulation of type I interferon production; is a regulation of interferon-beta production
Regulates: positively regulates interferon-beta production
Aspect: biological process
Evidence codes: IEA electronic annotation; ISS sequence or structural similarity

Genes annotated directly (2):
- TBK1 (TANK binding kinase 1): involved in, ISS; IEA
- TMEM173 (transmembrane protein 173): involved in, IEA; ISS

Genes annotated directly: involved in, IEA (15):
ARRDC4, TLR3, TOMM70, IRF7, IRF5, TRIM65, PTPN22, HMGB2, POLR3A, IRF1, RIOK3, TLR4, POLR3F, IFIH1, POLR3B
